Organism: Schizosaccharomyces pombe
Source: PomBase single-locus phenotype annotations

Genes whose perturbation gives this phenotype (1):
- gln1: gln1-1 (unknown, Not assayed or wild type, Enzyme assay data) PMID:7773104

Phenotype: abolished glutamate-ammonia ligase activity
A molecular function phenotype in which glutamate-ammonia ligase activity is absent.
Identifier: FYPO:0002268
Synonyms: abolished glutamine synthetase activity; abolished glutamylhydroxamic synthetase activity; abolished GS activity; glutamate-ammonia ligase activity abolished
Parent terms: is a abolished catalytic activity; is a abnormal glutamate-ammonia ligase activity
